# paroxetine

Organism: Rattus norvegicus
Source: DrugCentral

Targets (10):
- Adra2a (adrenoceptor alpha 2A): pKi 5.2; gpcr
- P2rx4 (purinergic receptor P2X 4): pIC50 5.61; unclassified
- Slc6a4 (solute carrier family 6 member 4): pKi 10.3; transporter
- Adra2c (adrenoceptor alpha 2C): pKi 5.2; gpcr
- Slc6a3 (solute carrier family 6 member 3): pKi 7.01; transporter
- Adra1d (adrenoceptor alpha 1D): pKi 5.27; gpcr
- Adra1b (adrenoceptor alpha 1B): pKi 5.27; gpcr
- Slc6a2 (solute carrier family 6 member 2): pKi 7.23; transporter
- Adra2b (adrenoceptor alpha 2B): pKi 5.2; gpcr
- Adra1a (adrenoceptor alpha 1A): pKi 5.27; gpcr
